FSD2 (Homo sapiens): relations recorded in curated interaction databases

FSD2 interacts with ABI2 (BioGRID) [PMID 33961781]; AQP1 (IntAct/BioGRID) [PMID 25416956]; ARFIP2 (IntAct/BioGRID) [PMID 32296183]; ASPM (BioGRID) [PMID 33961781]; ATF7IP2 (BioGRID) [PMID 32296183]; ATG14 (IntAct/BioGRID) [PMID 32296183]; ATXN7L2 (BioGRID) [PMID 32296183]; BEX2 (IntAct/BioGRID) [PMID 25416956]; BEX3 (IntAct/BioGRID) [PMID 25416956, 32296183]; BIRC6 (BioGRID) [PMID 33961781]; BRD8 (IntAct/BioGRID) [PMID 25416956, 32296183]; C1orf216 (IntAct/BioGRID) [PMID 32296183]; CAMSAP3 (IntAct/BioGRID) [PMID 32296183]; CBX8 (IntAct/BioGRID) [PMID 25416956, 32296183]; CCDC112 (IntAct/BioGRID) [PMID 25416956]; CCDC120 (IntAct/BioGRID) [PMID 32296183]; CCDC146 (IntAct/BioGRID) [PMID 32296183]; CCDC187 (BioGRID) [PMID 32296183]; CCHCR1 (IntAct/BioGRID) [PMID 25416956, 29892012, 32296183]; CDC73 (IntAct/BioGRID) [PMID 25416956, 25910212, 31515488]; CDK18 (IntAct/BioGRID) [PMID 32296183]; CORO1A (IntAct/BioGRID) [PMID 25416956, 31515488, 32296183]; CTAG1A (IntAct/BioGRID) [PMID 32296183]; CTAG1B (IntAct/BioGRID) [PMID 32296183]; CWF19L2 (IntAct/BioGRID) [PMID 32296183].
FSD2 interacts with DCX (IntAct/BioGRID) [PMID 32296183]; DHRS7 (IntAct/BioGRID) [PMID 30021884]; DTNB (IntAct/BioGRID) [PMID 32296183]; ENKD1 (IntAct/BioGRID) [PMID 32296183]; ESD (IntAct/BioGRID) [PMID 25416956, 31515488, 32296183, 33961781]; EXOC3 (IntAct/BioGRID) [PMID 32296183]; FAM107A (IntAct/BioGRID) [PMID 25416956, 31515488]; FAM110A (IntAct/BioGRID) [PMID 32296183]; FAM161A (IntAct/BioGRID) [PMID 25416956]; FAM50B (IntAct/BioGRID) [PMID 32296183]; FAM90A1 (IntAct/BioGRID) [PMID 25416956, 32296183]; FARS2 (IntAct/BioGRID) [PMID 32296183]; FMR1 (IntAct/BioGRID) [PMID 24722188, 25416956]; GLG1 (BioGRID) [PMID 33961781]; HDAC4 (IntAct/BioGRID) [PMID 32296183]; HGS (IntAct/BioGRID) [PMID 32296183]; IFFO1 (BioGRID) [PMID 33961781]; IFT20 (IntAct/BioGRID) [PMID 25416956]; JUN (BioGRID) [PMID 33961781]; KANSL1 (IntAct/BioGRID) [PMID 25416956]; KCTD6 (BioGRID) [PMID 33961781]; KLHL40 (IntAct/BioGRID) [PMID 32296183]; LATS1 (IntAct/BioGRID) [PMID 25416956]; LENG1 (IntAct/BioGRID) [PMID 25416956, 32296183]; LETM1 (BioGRID) [PMID 33961781].
FSD2 interacts with LNX1 (IntAct/BioGRID) [PMID 32296183]; MAP7 (BioGRID) [PMID 33961781]; MAP7D1 (BioGRID) [PMID 33961781]; MCRS1 (IntAct/BioGRID) [PMID 32296183]; MID1 (BioGRID) [PMID 33961781]; MID2 (IntAct/BioGRID) [PMID 32296183]; MKI67 (IntAct/BioGRID) [PMID 26949251]; MRPL11 (IntAct/BioGRID) [PMID 25416956, 32296183]; MYBPC2 (IntAct/BioGRID) [PMID 23414517]; NDN (IntAct/BioGRID) [PMID 24722188]; OIP5 (IntAct/BioGRID) [PMID 32296183]; OXNAD1 (IntAct/BioGRID) [PMID 32296183]; PBX3 (IntAct/BioGRID) [PMID 25416956, 31515488, 32296183]; PIK3R3 (IntAct/BioGRID) [PMID 25416956]; PNMA5 (IntAct/BioGRID) [PMID 32296183]; POLL (IntAct/BioGRID) [PMID 25416956]; PPP1R18 (IntAct/BioGRID) [PMID 25416956, 32296183]; PPP2R5D (IntAct/BioGRID) [PMID 25416956]; PRPF18 (IntAct/BioGRID) [PMID 32296183]; PRPF31 (IntAct/BioGRID) [PMID 32296183]; PSMB4 (IntAct/BioGRID) [PMID 25416956]; RCOR3 (IntAct/BioGRID) [PMID 32296183]; RNF8 (IntAct/BioGRID) [PMID 32296183]; RPP25L (BioGRID) [PMID 33961781]; SCNM1 (IntAct/BioGRID) [PMID 32296183].
FSD2 interacts with SH2D4A (IntAct/BioGRID) [PMID 25416956, 32296183]; SLC27A4 (BioGRID) [PMID 33961781]; SMARCE1 (IntAct/BioGRID) [PMID 32296183]; SNAPIN (IntAct/BioGRID) [PMID 32296183]; SPAG5 (BioGRID) [PMID 33961781]; SPATC1L (IntAct/BioGRID) [PMID 25416956, 32296183]; TACC1 (BioGRID) [PMID 33961781]; TCEANC (IntAct/BioGRID) [PMID 25416956]; THAP7 (IntAct/BioGRID) [PMID 32296183]; TLE5 (IntAct/BioGRID) [PMID 25416956, 31515488, 32296183]; TSGA10IP (IntAct/BioGRID) [PMID 32296183]; TTC23 (IntAct/BioGRID) [PMID 32296183]; UBTFL1 (IntAct/BioGRID) [PMID 32296183]; VEZF1 (IntAct/BioGRID) [PMID 32296183]; ZBTB38 (IntAct/BioGRID) [PMID 25416956]; ZC2HC1C (IntAct/BioGRID) [PMID 25416956]; ZMAT2 (IntAct/BioGRID) [PMID 25416956]; ZNF124 (IntAct/BioGRID) [PMID 25416956]; ZNF20 (IntAct/BioGRID) [PMID 25416956]; ZNF230 (IntAct/BioGRID) [PMID 25416956]; ZNF324 (BioGRID) [PMID 33961781]; ZNF35 (IntAct/BioGRID) [PMID 32296183]; ZNF408 (IntAct/BioGRID) [PMID 32296183]; ZNF410 (IntAct/BioGRID) [PMID 25416956, 32296183]; ZNF417 (IntAct/BioGRID) [PMID 25416956, 32296183].
FSD2 interacts with ZNF490 (IntAct/BioGRID) [PMID 32296183]; ZNF572 (IntAct/BioGRID) [PMID 25416956]; ZNF580 (IntAct/BioGRID) [PMID 32296183]; ZNF581 (IntAct/BioGRID) [PMID 25416956, 32296183]; ZNF587 (IntAct/BioGRID) [PMID 25416956, 32296183]; ZNF648 (IntAct/BioGRID) [PMID 32296183]; ZNF76 (IntAct/BioGRID) [PMID 32296183]; ZNF774 (IntAct/BioGRID) [PMID 32296183]; ZNF777 (IntAct/BioGRID) [PMID 32296183]; ZNF835 (IntAct/BioGRID) [PMID 32296183]; ZNF837 (IntAct/BioGRID) [PMID 32296183]; ZSCAN26 (IntAct/BioGRID) [PMID 25416956]; ZYX (BioGRID) [PMID 33961781].